# positive regulation of cell growth

Organism: Homo sapiens
Source: Harmonizome dataset GO Biological Process Annotations 2025
Set type: biological process
Association: gene-biological process associations from curated gene annotations
Measurement: association by literature curation

Any process that activates or increases the frequency, rate, extent or direction of cell growth. (Gene Ontology, GO_0030307)

Genes (108):
ACSL4, ADAM10, ADAM17, AKAP6, AKT1, ARMC12, BCL11A, BCL2, BDNF, BRAT1, CDC42, CDKL5, CDKN2AIP, CEP43, CIB1, CPNE5, CPNE6, CPNE9, CRK, CSNK2A2, CSNK2A3, CXCL16, DDX3X, DDX49, DERL2,
DNPH1, EDN1, EGFR, EIF4G1, EIF4G2, ERBB2, EXOSC2, EXOSC4, EXOSC9, FXN, FYCO1, GOLGA4, H3-3B, H3-5, HDGFL2, HEMK2, HPN, IGF1, IL2, INO80, INS, ISLR2, ITSN2, KLHL22, L1CAM,
LGI1, LIMK1, MACF1, MAP3K13, MAPKAP1, MAPT, MFSD2A, MLST8, MMP14, MTOR, MTPN, NCBP1, NEDD4L, NRG1, NTN1, PABIR1, PLAA, POU4F2, PRR5, PRSS2, PSMD10, RASAL1, RICTOR, RIMS1, RIMS2,
RNF157, RPS6KA1, RPS6KA3, RPTOR, S100A8, S100A9, SDCBP, SEMA4D, SEMA7A, SFRP1, SFRP2, SHTN1, SLC25A33, SLC44A4, SMURF1, SPAM1, SPHK1, SUPV3L1, SYT1, SYT17, SYT2, SYT3, SYT4, TAF9B, TEAD1,
TGFB2, TGFBR1, TRIM32, TWF2, UNC13A, YAP1, ZFYVE27, ZNF639

Link: http://amigo.geneontology.org/amigo/term/GO:0030307
